Relations of Homo sapiens EDN1 in MSigDB transcription factor motif sets, through Pathway Commons

EDN1 has its expression controlled by FOXF2; FOXJ2; GATA1; GATA3; GFI1; HAND1; HNF1A; HOXA9; JUN [PMID 1918021, 7623817, 11278891]; MECOM; MEF2A; MEIS1; NF1; ONECUT1; POU2F1; RXRB; SMAD3; SOX9; SRF; STAT4; STAT6; TCF3; TEAD1; ZEB1.